# primary ciliary dyskinesia 45

Organism: Xenopus tropicalis
Source: Alliance of Genome Resources disease annotations
Evidence codes: IEA electronic annotation

A primary ciliary dyskinesia characterized by absence of inner dynein arms with some axonemal disorganization in airway epithelial cells, absence of both inner and outer dynein arms in sperm from infertile male patients, recurrent sinopulmonary infections, defective mucociliary clearance, and absence of laterality defects that has material basis in homozygous or compound heterozygous mutation in the TTC12 gene on chromosome 11q23.2.

Associated genes (1):
- ttc12 (tetratricopeptide repeat domain 12): implicated via orthology, IEA based on TTC12 (Hsa)

Identifier: DOID:0111857
Synonyms: CILD45; primary ciliary dyskinesia 45 without situs inversus; TTC12-RELATED CONDITION
Parent terms: is a autosomal recessive disease; is a primary ciliary dyskinesia
